# prevention of polyspermy (GO:0060468)

Organism: Mus musculus
Source: miEAA, GO Annotations indirect mature

microRNAs (2):
- mmu-miR-340-5p
- mmu-miR-9-5p
